Organism: Homo sapiens
Source: ENCORI (starBase), predicted sites supported by Argonaute CLIP-seq

Targets (568):
AAGAB, ABAT, ABCE1, ABHD17C, AC004687.2, AC087721.2, AC244197.3, ACADM, ACSL4, ACTMAP, ACVR2B, ADCY6, ADD3, AFAP1, AFF1, AGO1, AKAP1, AKIRIN2, AL121758.1, AL162417.1, AMMECR1, AMMECR1L, AMOTL1, AMPD3, ANKRD50,
ANKRD52, ANKS6, ANP32A, ANTXR1, ANXA5, AP2B1, AP2S1, AP3M2, APLP2, APOD, APPBP2, ARCN1, ARFGAP3, ARHGAP5, ARID5B, ARK2N, ARL6IP5, ASAH1, ASAP1, ASIC1, ATAD2, ATP11B, ATP6V1G1, ATRX, AZIN1,
BCAP29, BCL2L11, BET1L, BICRAL, BMI1, BMPR2, BNIP2, BRWD1, BTN3A1, BTNL9, C12orf76, C2CD2L, C4orf46, CAB39, CACUL1, CADM3, CALD1, CALM1, CAMSAP2, CAMTA1, CAPNS1, CAPRIN1, CAPZA1, CAPZA2, CARD8,
CASP2, CAST, CAVIN2, CBL, CBX4, CCDC117, CCDC68, CCDC92, CCDC93, CCND1, CCND3, CCNT2, CCT5, CD2AP, CD34, CD46, CD47, CD80, CDC42SE1, CDC50A, CDH5, CDV3, CENPB, CHML, CHRAC1,
CLK2, CLN6, CLP1, CLSTN1, CLTC, CNTF, COL4A2, CPT1A, CREB3L2, CSPG5, CTBP1, CTNNB1, CUL1, DARS1, DCAF10, DCUN1D4, DDX18, DGCR2, DGKE, DIO2, DLG1, DLST, DNAJC24, DNAJC30, DNAJC6,
DNASE2, DNMBP, DPP8, DPYSL2, DTL, DUS4L-BCAP29, DUSP3, DUSP5, DYRK1A, DYRK2, EFNB2, EGFR, EIF1, EIF1AD, EIF4A1, ELL2, ELMOD1, ENTREP3, EP400, EPB41L3, EPS15, ETF1, ETNK1, F3, FAM76B,
FAM91A1, FBXO10, FBXO45, FGF2, FGFR1, FHL2, FLCN, FNDC3B, FOXG1, FRS2, FUS, G3BP1, GALNT1, GIGYF1, GLT8D1, GMFB, GNAI1, GNB1, GNG12, GOLGA1, GOPC, GPAT3, GPBP1L1, GPM6B, GREB1,
GSE1, GSK3B, GTF3C4, GUCY1A2, GXYLT1, H2AZ2, HBP1, HBS1L, HCFC1, HDGF, HEG1, HELZ, HIC1, HIPK2, HMBS, HMGN4, HNRNPC, HNRNPDL, HSPA4L, IDS, IFNAR1, IGF1R, IGF2BP1, IGF2BP3, INSR,
IQSEC1, IRS2, ITCH, ITGAV, ITPRIPL2, JADE1, JPH1, KCMF1, KCNK1, KDELR2, KIAA1217, KIF1B, KIF3A, KIF3B, KIF4A, KIT, KLC2, KMT2A, KMT5B, KPNA1, KPNA3, LARP4B, LEMD3, LEPROTL1, LHFPL2,
LITAF, LLGL2, LMLN, LNX2, LONRF2, LPP, LRP3, LRRC57, LSM14B, MACF1, MACROH2A1, MAGT1, MAP3K2, MAP3K3, MAP4K3, MAPK1, MAST4, MB, MBNL1, MECP2, MED6, MGA, MINK1, MIS18A, MKRN1,
MKRN2, MMADHC, MMP16, MMRN2, MPEG1, MRFAP1, MRPL30, MRTFB, MSL2, MTDH, MTPN, MTURN, MTUS1, MYO5A, NAP1L1, NAPB, NEK7, NEXMIF, NF2, NFIB, NHLRC3, NOP10, NOTCH2, NR1D2, NR2C2,
NR2F6, NRCAM, NSUN4, NUB1, NUCKS1, NUDCD1, NUFIP2, NUP160, NUP98, NUSAP1, NUTF2, NXPE3, OGA, OLFM1, OLFM3, ORAI2, OSBPL1A, OSBPL8, OTULIN, OXSR1, PAICS, PALS1, PALS2, PAPOLA, PAPSS1,
PATL1, PAX5, PCDHGA1, PCDHGA10, PCDHGA11, PCDHGA12, PCDHGA2, PCDHGA3, PCDHGA4, PCDHGA5, PCDHGA6, PCDHGA7, PCDHGA8, PCDHGA9, PCDHGB1, PCDHGB2, PCDHGB3, PCDHGB4, PCDHGB5, PCDHGB6, PCDHGB7, PCDHGC3, PCDHGC4, PCDHGC5, PDCD4,
PDCD6IP, PDE12, PDE4A, PDIK1L, PDK1, PDXK, PEAK1, PEDS1-UBE2V1, PEG10, PFN2, PGM1, PGP, PHF6, PIK3CG, PITPNA, PITPNB, PKN2, PLAGL1, PLAGL2, PNPO, POLR2K, POM121C, PPARA, PPP1R8, PPP2CA,
PPP2R3A, PRDX2, PRELID3B, PRKAA1, PRKAA2, PRKACB, PROSER3, PSAP, PSD3, PTCH1, PTDSS1, PTGES3, PTTG1IP, PUM1, PURB, PUS1, QDPR, QKI, QSER1, RAB11FIP1, RAB14, RAB3GAP1, RAB5C, RABEP1, RALBP1,
RALGDS, RAP2A, RAP2B, RAPH1, RBL2, RBM14, REEP5, RETREG2, REXO1, RFX1, RFX7, RGS3, RGS5, RHOB, RIMKLB, RIOK3, RIT1, RNF139, RNF38, RNF41, RPL7L1, RPS6KB1, RRAGB, RSBN1, RSL1D1,
RSU1, RTL8C, RUFY2, RUFY3, RYBP, SCN3A, SDAD1, SDCBP, SDE2, SEC16A, SEC24A, SEC61A1, SEC62, SECISBP2L, SEMA3C, SEPTIN9, SERINC1, SERP1, SETD5, SH3BP2, SH3BP5L, SH3GLB1, SHH, SIK3, SIPA1L2,
SKI, SLC12A2, SLC17A5, SLC1A3, SLC22A17, SLC25A24, SLC2A3, SLC30A7, SLC35F2, SLC39A14, SLC44A1, SLC6A15, SLTM, SMC5, SNTB2, SNX29, SON, SORBS1, SP1, SPRED2, SPRTN, SPRY4, SPTAN1, SRC, SREK1IP1,
SRF, SRP9, SRPK1, SRSF2, SRSF4, SRSF7, SRXN1, SSH2, SSR3, STAG2, STAU2, STEAP2, STEEP1, STRN3, STX2, SUPT4H1, SYBU, SYT11, TAOK1, TCF3, TCF4, TDG, TEAD1, TENM1, TET3,
THUMPD1, TLE5, TMBIM1, TMBIM6, TMEM130, TMEM167A, TMEM181, TMEM43, TMEM50A, TMEM50B, TMTC1, TNFAIP3, TNFRSF10B, TNPO2, TNRC6A, TNRC6B, TOGARAM1, TPD52, TRAF6, TRAM2, TRAPPC2, TRIP10, TRIP13, TRPC1, TSC22D2,
TTC7A, TUBG2, TXNDC15, UACA, UBE2A, UBE2Q2, UBE2R2, UBE2V1, UBE3A, UBQLN1, UBQLN4, UBR4, UBXN7, UCK2, UHMK1, UNC13A, USP33, USP37, USP45, USP46, USP47, UTP11, UTRN, VAMP2, VAMP3,
VANGL1, VCP, VCPKMT, VLDLR, VPS13C, WASHC4, WDFY3, WDR72, WWC2, WWTR1, YES1, YIPF6, YOD1, YTHDF3, YY1AP1, ZBTB34, ZBTB38, ZBTB39, ZBTB41, ZBTB5, ZDHHC17, ZDHHC21, ZDHHC9, ZFAND3, ZMAT3,
ZMIZ1, ZNF106, ZNF12, ZNF33B, ZNF346, ZNF382, ZNF501, ZNF512B, ZNF526, ZNF557, ZNF587, ZNF609, ZNF621, ZNF652, ZNF721, ZNF805, ZNF93, ZNFX1

microRNA: hsa-miR-409-5p
